Organism: Homo sapiens
Source: Harmonizome dataset COMPARTMENTS Text-mining Protein Localization Evidence Scores
Set type: cellular component
Association: protein-cellular component associations from automated text-mining of biomedical literature
Measurement: association by text-mining

Genes (154):
CDH23, PCDH15, ESPN, MYO15A, MYO7A, WHRN, USH1C, ATP2B2, CLRN1, PTPRQ, MYO3A, PLS1, ADGRV1, TRIOBP, MYH15, USH2A, STRCP1, STRC, FSCN1, ATOH1, MYO6, MYO1C, USH1G, MCOLN3, PTPRR,
TMC2, TMIE, TPRN, CLIC5, POU4F3, GRXCR1, MYO3B, FSCN2, ELMOD3, ELMOD1, VEZT, MYO1E, EPS8, LOXHD1, TMC1, TECTA, CEACAM16, RDX, FCHSD1, ADGRG2, ELMOD2, CES5A, TWF2, KNCN, KPTN,
EPS8L2, CALM3, CALM1, CALM2, PJVK, EZR, BARHL1, PDZD7, MYH14, PRICKLE1, ACTG1, OTOG, ATP6V1E1, VANGL2, FSCN3, TBC1D24, MYO7B, TRPA1, CNGA3, DVL2, OCM, FCHSD2, MSN, EMILIN1, HCN1,
TECTB, RIPOR2, MYO1H, OCM2, PDE6C, MISP, DNAH8, C4BPA, CNGA4, ATP2B1, CIB2, CPLX3, NHERF2, AQP9, LHFPL5, PLS3, MIR183, C4B, DOCK4, MCOLN2, EPB41L1, MSRB3, LRRC4C, EPB41, CALB1,
ARL5B, MYO1B, ITGA8, SYBU, CALB2, PCDH11Y, MBNL2, PCDH11X, LIG3, SYNJ2, ACTB, MYH9, MYO1F, PIGY, EHD4, ZAN, ATP8B1, ACP3, COBL, TSPAN8, ARHGAP17, SPA17, ATP8A1, GANAB, TRPM1,
DOCK2, DVL3, UNC45B, MKS1, EHD2, TPM1, ATP2B3, NR1D1, ASIC2, DOCK5, NOTCH1, SHB, LSS, PACSIN1, NEUROG1, STT3A, ENTPD2, CNGB1, OPA1, NOX3, MGAM, PTPRD, ARL2, RARG, PTPN12,
ATP2B4, ANK1, BDKRB1, PTK7

Gene list: stereocilium
An actin-based protrusion from the apical surface of auditory and vestibular hair cells. Bundles of stereocilia act as mechanosensory organelles. (Gene Ontology, GO_0032420)
